Organism: Danio rerio
Source: Alliance of Genome Resources disease annotations
Evidence codes: IEA electronic annotation

Associated genes (1):
- flcn (folliculin): implicated via orthology, IEA based on FLCN (Hsa)

Disease: primary spontaneous pneumothorax
A pneumothorax that is characterized by an abnormal accumulation of air in the space between the lungs and the chest cavity that can result in the partial or complete collapse of a lung.
Identifier: DOID:0080218
Synonyms: familial spontaneous pneumothorax
Parent terms: is a pneumothorax
